Organism: Homo sapiens
Source: Harmonizome dataset DisGeNET Gene-Disease Associations
Set type: disease
Association: gene-disease associations curated from genetic association studies
Measurement: genetic association by data aggregation from genome-wide association and other genetic association studies

Genes (52):
TPP1, GCH1, PUS7, COXFA4, GRIN2A, PTEN, EMC1, LETM1, ASXL3, KANSL1, PSD, WNT2, GUSB, SETD2, SHANK3, MYT1L, DNM1, CDKL5, GAMT, DYRK1A, CNTNAP2, ARHGEF9, SOX5, NRXN1, FRRS1L,
FOXP2, GALT, IGF1R, USP7, ACSL4, PPP2R5D, ERF, DPYD, XRCC4, FOXP1, KCNA2, BPTF, P4HB, CSE1L, GPR63, MED13L, BCAR1, SLC2A1, SCN1A, OPHN1, BCL11A, KLHL32, NSD2, SETBP1, CIZ1,
TUSC3, CTNND1

Gene list: Speech Delay
Link: https://www.disgenet.org/browser/0/1/0/C0241210
